# SYNGR1

Organism: Homo sapiens
Source: miEAA, miRTarBase mature

microRNAs (64):
hsa-miR-1228-5p, hsa-miR-1285-3p, hsa-miR-1301-3p, hsa-miR-130b-5p, hsa-miR-1343-5p, hsa-miR-149-3p, hsa-miR-1908-5p, hsa-miR-192-3p, hsa-miR-192-5p, hsa-miR-197-3p, hsa-miR-204-5p, hsa-miR-211-5p, hsa-miR-215-5p, hsa-miR-3117-3p, hsa-miR-3124-3p, hsa-miR-3150a-3p, hsa-miR-3169, hsa-miR-3175, hsa-miR-3180, hsa-miR-3180-3p, hsa-miR-3184-5p, hsa-miR-3187-5p, hsa-miR-3196, hsa-miR-378g, hsa-miR-423-5p,
hsa-miR-4314, hsa-miR-4486, hsa-miR-4691-5p, hsa-miR-4727-5p, hsa-miR-4728-5p, hsa-miR-4759, hsa-miR-4769-3p, hsa-miR-486-3p, hsa-miR-5001-3p, hsa-miR-513b-3p, hsa-miR-5189-5p, hsa-miR-5193, hsa-miR-544a, hsa-miR-612, hsa-miR-617, hsa-miR-660-3p, hsa-miR-663a, hsa-miR-6727-5p, hsa-miR-6738-3p, hsa-miR-6749-3p, hsa-miR-6763-5p, hsa-miR-6785-5p, hsa-miR-6787-5p, hsa-miR-6790-3p, hsa-miR-6792-3p,
hsa-miR-6800-3p, hsa-miR-6816-5p, hsa-miR-6817-5p, hsa-miR-6821-3p, hsa-miR-6825-5p, hsa-miR-6860, hsa-miR-6865-3p, hsa-miR-6872-3p, hsa-miR-6879-3p, hsa-miR-6881-3p, hsa-miR-6883-5p, hsa-miR-8083, hsa-miR-877-3p, hsa-miR-939-5p
